Organism: Homo sapiens
Source: miEAA, miRPathDB GO Molecular function mature

microRNAs (1):
- hsa-miR-550b-2-5p

microRNA set: TFIID-class transcription factor complex binding
